Organism: Homo sapiens
Source: Enrichr library Elsevier Pathway Collection
Set type: genes taking part in a curated pathway
Resource: http://www.transgene.ru/disease-pathways/

Genes (18):
- ALDOA (aldolase, fructose-bisphosphate A)
- ALDOB (aldolase, fructose-bisphosphate B)
- ENO1 (enolase 1)
- ENO2 (enolase 2)
- ENO3 (enolase 3)
- GAPDH (glyceraldehyde-3-phosphate dehydrogenase)
- GCK (glucokinase)
- GPI (glucose-6-phosphate isomerase)
- HK1 (hexokinase 1)
- HK2 (hexokinase 2)
- HK3 (hexokinase 3)
- PFKM (phosphofructokinase, muscle)
- PGAM1 (phosphoglycerate mutase 1)
- PGAM2 (phosphoglycerate mutase 2)
- PGK1 (phosphoglycerate kinase 1)
- PKLR (pyruvate kinase L/R)
- PKM (pyruvate kinase M1/2)
- TPI1 (triosephosphate isomerase 1)

Gene set: Glycolysis
